GO term: calcium-dependent protein serine/threonine kinase activity
Species: Drosophila melanogaster
Database: Gene Ontology annotations
Description: Calcium-dependent catalysis of the reactions: ATP + a protein serine = ADP + protein serine phosphate; and ATP + a protein threonine = ADP + protein threonine phosphate.
Identifier: GO:0009931
Parent terms: is a protein serine/threonine kinase activity
Child terms with annotated genes: calcium,diacylglycerol-dependent serine/threonine kinase activity (2)
Aspect: molecular function
Evidence codes: IBA biological aspect of ancestor

Genes annotated directly (3):
- CG17528 (uncharacterized protein): enables, IBA
- Lk6 (Lk6 kinase): enables, IBA
- MAPk-Ak2 (MAP kinase activated protein-kinase-2): enables, IBA

Further genes annotated to more specific terms (2):
inaC, Pkc53E
